Gene list: GOBP_T_HELPER_1_CELL_ACTIVATION
Species: Mus musculus
Database: MSigDB 2026.2.Mm, GO biological process
Description: T-helper 1 cell activation
Exact source: GO:0035711

Members (6):
- Il12a (interleukin 12a)
- Cebpb (CCAAT/enhancer binding protein beta)
- Ap3b1 (adaptor-related protein complex 3, beta 1 subunit)
- Hmgb1 (high mobility group box 1)
- Tcirg1 (T cell, immune regulator 1, ATPase, H+ transporting, lysosomal V0 protein A3)
- Xcl1 (chemokine (C motif) ligand 1)
